G2P Skeletal panel (part 2 of 2)
Homo sapiens, Gene2Phenotype (EMBL-EBI)

Genes, continued:
- IFIH1: IFIH1-related Singleton-Merten syndrome (strong, monoallelic autosomal, gain of function) PMID:25620204
- IFITM5: IFITM5-related osteogenesis imperfecta (definitive, monoallelic autosomal, undetermined) PMID:22863195
- IFT122: IFT122-related cranioectodermal dysplasia (definitive, biallelic autosomal, undetermined) PMID:20493458
- IFT140: IFT140-related short-rib thoracic dysplasia with or without polydactyly (definitive, biallelic autosomal, loss of function) PMID:22503633
- IFT172: IFT172-related short-rib thoracic dysplasia with or without polydactyly (definitive, biallelic autosomal, loss of function) PMID:24140113
- IFT80: IFT80-related asphyxiating thoracic dystrophy (definitive, biallelic autosomal, undetermined) PMID:17468754
- IGF2 (insulin like growth factor 2): IGF2-related Beckwith-Wiedemann syndrome (definitive, monoallelic autosomal, gain of function)
- IHH: IHH-related brachydactyly (definitive, monoallelic autosomal, undetermined) PMID:18629882; IHH-related acrocapitofemoral dysplasia (definitive, biallelic autosomal, undetermined) PMID:12632327
- IL11: IL11-related craniosynostosis (limited, biallelic autosomal, undetermined) PMID:21741611
- INPPL1: INPPL1-related opsismodysplasia (definitive, biallelic autosomal, undetermined) PMID:23273569
- KAT6B: KAT6B-related genitopatellar syndrome (definitive, monoallelic autosomal, dominant negative) PMID:22265014
- KIF22: KIF22-related spondyloepimetaphyseal dysplasia with joint laxity (definitive, monoallelic autosomal, gain of function) PMID:19277648
- KIF7: KIF7-related acrocallosal syndrome (definitive, biallelic autosomal, loss of function)
- LBR: LBR-related hydrops-ectopic calcification-moth-eaten skeletal dysplasia (definitive, biallelic autosomal, loss of function) PMID:12618959
- LEMD3: LEMD3-related Buschke-Ollendorff syndrome (definitive, monoallelic autosomal, loss of function) PMID:9295073
- LFNG: LFNG-related spondylocostal dysostosis (definitive, biallelic autosomal, undetermined) PMID:16385447
- LIFR: LIFR-related Stuve-Wiedeman syndrome (definitive, biallelic autosomal, loss of function) PMID:14740318
- LMNA: LMNA-related Hutchinson-Gilford progeria syndrome (definitive, monoallelic autosomal, gain of function)
- LMX1B: LMX1B-related nail-patella syndrome (definitive, monoallelic autosomal, loss of function) PMID:18414507
- LONP1: LONP1-related CODAS syndrome (strong, biallelic autosomal, loss of function) PMID:25574826
- LRP4: LRP4-related Cenani-Lenz syndactyly syndrome (definitive, biallelic autosomal, loss of function) PMID:14577675
- LRP5: LRP5-related osteopetrosis (definitive, monoallelic autosomal, gain of function) PMID:14727154; LRP5-related osteoporosis-pseudoglioma syndrome on a spectrum with FEVR with osteopenia (definitive, biallelic autosomal, loss of function) PMID:11719191
- LTBP3: LTBP3-related platyspondyly with amelogenesis imperfecta (definitive, biallelic autosomal, loss of function) PMID:25669657
- MAB21L2: MAB21L2-related syndromic microphthalmia (definitive, biallelic autosomal, loss of function) PMID:26116559; MAB21L2-related syndromic microphthalmia (definitive, monoallelic autosomal, gain of function) PMID:24906020
- MAFB: MAFB-related multicentric carpotarsal osteolysis syndrome (definitive, monoallelic autosomal, gain of function) PMID:22387013
- MAN2B1: MAN2B1-related lysosomal alpha-mannosidosis (definitive, biallelic autosomal, loss of function) PMID:4358183
- MANBA: MANBA-related lysosomal beta-mannosidosis (definitive, biallelic autosomal, loss of function) PMID:1623631
- MAP3K7: MAP3K7-related frontometaphyseal dysplasia (strong, monoallelic autosomal, undetermined) PMID:27426733
- MASP1: MASP1-related 3MC syndrome (definitive, biallelic autosomal, loss of function) PMID:21258343
- MATN3: MATN3-related multiple epiphyseal dysplasia (definitive, monoallelic autosomal, undetermined) PMID:14729835
- MEGF8: MEGF8-related Carpenter syndrome (definitive, biallelic autosomal, loss of function)
- MEOX1: MEOX1-related Klippel-Feil anomaly (strong, biallelic autosomal, loss of function)
- MESP2: MESP2-related spondylocostal dysostosis (definitive, biallelic autosomal, loss of function) PMID:15122512
- MGP: MGP-related Keutel syndrome (definitive, biallelic autosomal, loss of function) PMID:15810001
- MID1: MID1-related Opitz GBBB syndrome   (definitive, monoallelic X hemizygous, loss of function) PMID:12545276
- MMP13: MMP13-related spondyloepimetaphyseal dysplasia, Missouri type (definitive, monoallelic autosomal, undetermined) PMID:8412645; MMP13-related metaphyseal anadysplasia (definitive, biallelic autosomal, undetermined) PMID:8412645
- MMP14: MMP14-related Winchester syndrome (limited, biallelic autosomal, undetermined) PMID:22922033
- MNX1: MNX1-related Currarino syndrome (definitive, monoallelic autosomal, loss of function) PMID:16906559
- MSX2: MSX2-related enlarged parietal foramina/cranium bifidum (definitive, monoallelic autosomal, loss of function) PMID:14571277; MSX2-related craniosynostosis (definitive, monoallelic autosomal, undetermined)
- MYCN: MYCN-related Feingold syndrome (definitive, monoallelic autosomal, loss of function) PMID:16906565
- MYH3: MYH3-related spondylocarpotarsal synostosis syndrome (strong, biallelic autosomal, loss of function) PMID:29805041
- MYO18B: MYO18B-related Klippel-Feil syndrome with nemaline myopathy and facial dysmorphism (definitive, biallelic autosomal, loss of function) PMID:27858739
- NAGLU: NAGLU-related mucopolysaccharidosis (definitive, biallelic autosomal, loss of function) PMID:10094189
- NBAS: NBAS-related acute liver failure in infancy and childhood; short stature, optic nerve atrophy, and Pelger-Huet anomaly (definitive, biallelic autosomal, loss of function) PMID:26073778
- NEK1: NEK1-related short rib-polydactyly syndrome (definitive, biallelic autosomal, loss of function)
- NEU1: NEU1-related sialidosis (definitive, biallelic autosomal, loss of function) PMID:11702224
- NF1: NF1-related neurofibromatosis (definitive, monoallelic autosomal, loss of function) PMID:12707950
- NFIX: NFIX-related Marshall-Smith syndrome (definitive, monoallelic autosomal, loss of function) PMID:22301465
- NIPBL: NIPBL-related Cornelia de Lange syndrome (definitive, monoallelic autosomal, loss of function) PMID:15146185
- NKX3-2: NKX3-2-related spondylo-megaepiphyseal-metaphyseal dysplasia (definitive, biallelic autosomal, loss of function)
- NOG: NOG-related-symphalangism spectrum disorder (definitive, monoallelic autosomal, loss of function) PMID:10069712
- NOTCH2: NOTCH2-related Hajdu-Cheney syndrome (definitive, monoallelic autosomal, gain of function) PMID:21378989
- NPR2: NPR2-related acromesomelic dysplasia Maroteaux type (definitive, biallelic autosomal, loss of function) PMID:15146390
- NSD1: NSD1-related Sotos syndrome (definitive, monoallelic autosomal, loss of function) PMID:12525543
- NSDHL: NSDHL-related congenital hemidysplasia with ichthyosiform erythroderma and limb defects (definitive, monoallelic X heterozygous, loss of function) PMID:10710235
- OBSL1: OBSL1-related 3-M syndrome (definitive, biallelic autosomal, loss of function) PMID:19481195
- OFD1: OFD1-related oral-facial-digital syndrome (definitive, monoallelic X heterozygous, loss of function) PMID:9198060
- ORC1: ORC1-related Meier-Gorlin syndrome (definitive, biallelic autosomal, loss of function) PMID:21358633
- ORC4: ORC4-related Meier-Gorlin syndrome (definitive, biallelic autosomal, loss of function) PMID:11477602
- ORC6: ORC6-related Meier-Gorlin syndrome (definitive, biallelic autosomal, loss of function) PMID:7710253
- P3H1: P3H1-related osteogenesis imperfecta (definitive, biallelic autosomal, loss of function) PMID:19088120
- P4HB: P4HB-related Cole-Carpenter syndrome (strong, monoallelic autosomal, undetermined) PMID:25683117
- PAPSS2: PAPSS2-related spondyloepimetaphyseal dysplasia, Pakistani type (definitive, biallelic autosomal, loss of function) PMID:19474428
- PCNT: PCNT-related microcephalic osteodysplastic primordial dwarfism (definitive, biallelic autosomal, loss of function) PMID:18174396
- PCYT1A: PCYT1A-related spondylometaphyseal dysplasia with cone-rod dystrophy (definitive, biallelic autosomal, loss of function) PMID:24387990
- PDE4D: PDE4D-related acrodysostosis (definitive, monoallelic autosomal, gain of function) PMID:22464250
- PDGFRB: PDGFRB-related premature aging syndrome, Penttinen type (definitive, monoallelic autosomal, gain of function) PMID:26279204; PDGFRB-related Kosaki overgrowth syndrome (definitive, monoallelic autosomal, gain of function) PMID:32291752
- PGM3: PGM3-related immunodeficiency (definitive, biallelic autosomal, loss of function) PMID:24931394
- PIGV (phosphatidylinositol glycan anchor biosynthesis class V): PIGV-related hyperphosphatasia with intellectual developmental disorder (definitive, biallelic autosomal, undetermined) PMID:20802478
- PIK3CA: PIK3CA-related overgrowth spectrum disorder with or without megalencephaly, capillary malformation, polymicrogyria and lipomatous overgrowth (definitive, monoallelic autosomal, gain of function) PMID:22658544
- PITX1: PITX1-related congenital clubfoot (strong, monoallelic autosomal, loss of function) PMID:18950742
- PLCB4: PLCB4-related auriculocondylar syndrome (strong, monoallelic autosomal, undetermined)
- PLOD2: PLOD2-related Bruck syndrome (definitive, biallelic autosomal, loss of function) PMID:15523624
- PLS3: PLS3-related osteoporosis with fractures (definitive, monoallelic X hemizygous, loss of function) PMID:24088043
- POLR1A: POLR1A-related acrofacial dysostosis, Cincinnati type (strong, monoallelic autosomal, loss of function) PMID:25913037
- POLR1D: POLR1D-related Treacher Collins syndrome (definitive, monoallelic autosomal, loss of function) PMID:21131976
- POP1: POP1-related anauxetic dysplasia (definitive, biallelic autosomal, undetermined) PMID:21455487
- PORCN: PORCN-related focal dermal hypoplasia (definitive, monoallelic X heterozygous, loss of function) PMID:17546030
- PRKAR1A: PRKAR1A-related acrodysostosis (definitive, monoallelic autosomal, gain of function) PMID:21651393
- PRKG2: PRKG2-related acromesomelic dysplasia and spondylometaphyseal dysplasia (strong, biallelic autosomal, undetermined) PMID:33106379
- PRRX1: PRRX1-related craniosynostosis (moderate, monoallelic autosomal, undetermined) PMID:37154149
- PTDSS1: PTDSS1-related Lenz-Majewski hyperostotic dwarfism (definitive, monoallelic autosomal, gain of function) PMID:24241535
- PTEN: PTEN-related Proteus syndrome (definitive, monoallelic autosomal, loss of function) PMID:12471211
- PTH1R: PTH1R-related Jansen metaphyseal chondrodysplasia (definitive, monoallelic autosomal, gain of function) PMID:8703170; PTH1R-related chondrodysplasia, Blomstrand type (definitive, biallelic autosomal, loss of function) PMID:15525660
- PTHLH (parathyroid hormone like hormone): PTHLH-related brachydactyly (definitive, monoallelic autosomal, loss of function) PMID:20170896
- PYCR1: PYCR1-related cutis laxa (definitive, biallelic autosomal, loss of function) PMID:19648921
- RAB23: RAB23-related acrocephalopolysyndactyly (definitive, biallelic autosomal, loss of function) PMID:17503333
- RAD21: RAD21-related cohesinopathy (definitive, monoallelic autosomal, loss of function) PMID:22633399
- RBM8A: RBM8A-related thrombocytopenia-absent radius syndrome (definitive, biallelic autosomal, loss of function) PMID:22366785
- RECQL4: RECQL4-related Baller-Gerold syndrome (definitive, biallelic autosomal, loss of function) PMID:12952869
- RIGI: RIGI-related Singleton-Merten syndrome (limited, monoallelic autosomal, undetermined) PMID:25620203
- RMRP: RMRP-related cartilage-hair hypoplasia (definitive, biallelic autosomal, loss of function)
- RNU4ATAC: RNU4ATAC-related microcephalic osteodysplastic primordial dwarfism (definitive, biallelic autosomal, undetermined) PMID:21474761
- ROR2: ROR2-related Robinow syndrome (definitive, biallelic autosomal, loss of function) PMID:10932187; ROR2-related brachydactyly (definitive, monoallelic autosomal, loss of function) PMID:10986040
- RPGRIP1L: RPGRIP1L-related Meckel syndrome (definitive, biallelic autosomal, loss of function) PMID:17558409
- RUNX2: RUNX2-related cleidocranial dysplasia (definitive, monoallelic autosomal, loss of function) PMID:9182765
- SALL1: SALL1-related Townes-Brocks syndrome (definitive, monoallelic autosomal, loss of function) PMID:14755477
- SALL4 (spalt like transcription factor 4): SALL4-related Duane-Radial ray syndrome (definitive, monoallelic autosomal, loss of function) PMID:12395297
- SBDS: SBDS-related Shwachman-Diamond syndrome (definitive, biallelic autosomal, loss of function)
- SEC23A: SEC23A-related craniolenticulosutural dysplasia (limited, biallelic autosomal, undetermined) PMID:16980979
- SF3B4: SF3B4-related acrofacial dysostosis, Nager type (definitive, monoallelic autosomal, loss of function) PMID:22541558
- SGSH (N-sulfoglucosamine sulfohydrolase): SGSH-related mucopolysaccharidosis (definitive, biallelic autosomal, loss of function)
- SH3BP2 (SH3 domain binding protein 2): SH3BP2-related cherubism (limited, monoallelic autosomal, gain of function) PMID:11381256
- SH3PXD2B: SH3PXD2B-related Frank-ter Haar syndrome (definitive, biallelic autosomal, loss of function) PMID:20137777
- SHOX: SHOX-related Langer mesomelic dysplasia (definitive, monoallelic X hemizygous, loss of function) PMID:12116254; SHOX-related Leri-Weill dyschondrosteosis (definitive, monoallelic X heterozygous, loss of function) PMID:11403039
- SKI: SKI-related Shprintzen-Goldberg craniosynostosis syndrome (definitive, monoallelic autosomal, undetermined)
- SLC26A2: SLC26A2-related achondrogenesis (definitive, biallelic autosomal, loss of function) PMID:8528239; SLC26A2-related multiple epiphyseal dysplasia (definitive, biallelic autosomal, undetermined) PMID:12966518
- SLC35D1: SLC35D1-related  Schneckenbecken dysplasia  (definitive, biallelic autosomal, loss of function) PMID:17952091
- SLC39A13: SLC39A13-related Ehlers-Danlos syndrome-like spondylocheirodysplasia (definitive, biallelic autosomal, undetermined) PMID:18513683
- SMAD4: SMAD4-related Myhre syndrome (definitive, monoallelic autosomal, gain of function) PMID:28406602
- SMARCA4: SMARCA4-related Coffin Siris (definitive, monoallelic autosomal, undetermined) PMID:24700502
- SMARCAL1: SMARCAL1-related Schimke immunoosseous dysplasia (definitive, biallelic autosomal, loss of function) PMID:11799392
- SMARCE1: SMARCE1-related Coffin Siris (strong, monoallelic autosomal, undetermined) PMID:22426308
- SMC1A: SMC1A-related Cornelia de Lange syndrome (definitive, monoallelic X heterozygous, undetermined) PMID:16604071
- SMC3: SMC3-related Cornelia de Lange syndrome (definitive, monoallelic autosomal, undetermined) PMID:25125236
- SMO (smoothened, frizzled class receptor): SMO-related Curry-Jones syndrome (definitive, monoallelic autosomal, gain of function)
- SMS: SMS-related Snyder-Robinson syndrome (strong, monoallelic X hemizygous, loss of function) PMID:5823961
- SOX9: SOX9-related campomelic dysplasia (definitive, monoallelic autosomal, loss of function) PMID:7990924
- SPARC: SPARC-related osteogenesis imperfecta (strong, biallelic autosomal, undetermined) PMID:26027498
- SUMF1: SUMF1-related multiple sulfatase deficiency (definitive, biallelic autosomal, loss of function) PMID:12757706
- TBC1D24: TBC1D24-related DOORS syndrome (definitive, biallelic autosomal, loss of function) PMID:24291220
- TBCE: TBCE-related hypoparathyroidism-retardation-dysmorphism syndrome (definitive, biallelic autosomal, loss of function) PMID:12389028
- TBX15: TBX15-related craniofacial dysmorphism, hypoplasia of scapula and pelvis, and short stature (Cousin Syndrome) (definitive, biallelic autosomal, loss of function) PMID:19068278
- TBX3: TBX3-related Ulnar-mammary syndrome (definitive, monoallelic autosomal, loss of function) PMID:19938096
- TBX4: TBX4-related ischiocoxopodopatellar syndrome with or without pulmonary arterial hypertension (definitive, monoallelic autosomal, loss of function) PMID:11303519
- TBX5 (T-box transcription factor 5): TBX5-related Holt-Oram syndrome (definitive, monoallelic autosomal, loss of function) PMID:30552424
- TBXAS1: TBXAS1-related ghosal hematodiaphyseal syndrome (definitive, biallelic autosomal, undetermined)
- TCOF1: TCOF1-related Treacher Collins syndrome (definitive, monoallelic autosomal, loss of function) PMID:11013442
- TCTN3: TCTN3-related Mohr-Majewski syndrome (definitive, biallelic autosomal, loss of function) PMID:22883145
- TFAP2B: TFAP2B-related Char syndrome (definitive, monoallelic autosomal, undetermined) PMID:10802654
- TGDS: TGDS-related Catel-Manzke syndrome (definitive, biallelic autosomal, loss of function) PMID:25480037
- TGFB1: TGFB1-related Camurati-Engelmann disease (definitive, monoallelic autosomal, undetermined) PMID:15103729
- TGFB2: TGFB2-related Loeys-Dietz syndrome (definitive, monoallelic autosomal, loss of function)
- TGFB3: TGFB3-related Loeys-Dietz syndrome (definitive, monoallelic autosomal, loss of function) PMID:24798638
- TGFBR1: TGFBR1-related Loeys-Dietz syndrome (definitive, monoallelic autosomal, gain of function) PMID:15731757
- TGFBR2: TGFBR2-related Loeys-Dietz syndrome (definitive, monoallelic autosomal, loss of function)
- TMCO1: TMCO1-related craniofacial dysmorphism, skeletal anomalies, and intellectual developmental disorder syndrome (definitive, biallelic autosomal, loss of function) PMID:20018682
- TMEM165 (transmembrane protein 165): TMEM165-related congenital disorder of glycosylation (definitive, biallelic autosomal, loss of function) PMID:22683087
- TP63: TP63-related ectrodactyly, ectodermal dysplasia, and cleft lip/palate syndrome (definitive, monoallelic autosomal, loss of function) PMID:10839977; TP63-related limb-mammary syndrome (definitive, monoallelic autosomal, undetermined) PMID:17609671
- TRAPPC2: TRAPPC2-related spondyloepiphyseal dysplasia tarda (definitive, monoallelic X hemizygous, loss of function)
- TRIP11: TRIP11-related achondrogenesis (definitive, biallelic autosomal, loss of function) PMID:20089971
- TRPS1: TRPS1-related trichorhinopharangeal syndrome (definitive, monoallelic autosomal, loss of function) PMID:10615131
- TRPV4 (transient receptor potential cation channel subfamily V member 4): TRPV4-related spondylometaphyseal dysplasia, Kozlowski type (definitive, monoallelic autosomal, gain of function) PMID:19232556; TRPV4-related metatropic dysplasia (definitive, monoallelic autosomal, undetermined) PMID:19232556
- TWIST1: TWIST1-related Saethre-Chotzen syndrome (definitive, monoallelic autosomal, loss of function) PMID:8988167
- TXNL4A: TXNL4A-related Burn Mckeown syndrome (definitive, biallelic autosomal, loss of function) PMID:25434003
- UBA2: UBA2-related congenital anomalies with or without aplasia cutis congenita and ectrodactyly and variable developmental delay (strong, monoallelic autosomal, loss of function) PMID:28110515
- VDR: VDR-related rickets vitamin D-dependent (definitive, biallelic autosomal, loss of function) PMID:8961271
- WDR19: WDR19-related cranioectodermal dysplasia (definitive, biallelic autosomal, loss of function) PMID:22019273; WDR19-related short-rib thoracic dysplasia with or without polydactyly (definitive, biallelic autosomal, undetermined) PMID:19430947
- WDR35: WDR35-related cranioectodermal dysplasia (definitive, biallelic autosomal, loss of function) PMID:20817137
- WNT10B: WNT10B-related split-hand/foot malformation (definitive, biallelic autosomal, loss of function) PMID:12072797
- WNT5A: WNT5A-related Robinow syndrome (definitive, monoallelic autosomal, undetermined) PMID:19918918
- WNT7A: WNT7A- related skeletal malformations syndrome (definitive, biallelic autosomal, undetermined) PMID:9128926
- XYLT1: XYLT1-related Desbuquois dysplasia (strong, biallelic autosomal, loss of function) PMID:24581741
- XYLT2: XYLT2-related spondyloocular syndrome (strong, biallelic autosomal, loss of function) PMID:26027496
- ZIC3: ZIC3-related VACTERL association with or without hydrocephalus (definitive, monoallelic X hemizygous, undetermined)
- ZSWIM6: ZSWIM6-related acromelic frontonasal dysostosis (strong, monoallelic autosomal, gain of function) PMID:25105228
